selenium compound metabolic process
Sus scrofa, Gene Ontology annotations

The chemical reactions and pathways involving compounds that contain selenium, such as selenocysteine.

Identifier: GO:0001887
Synonyms: selenium compound metabolism; selenium metabolic process; selenium metabolism
Parent terms: is a metabolic process
Aspect: biological process
Evidence codes: IEA electronic annotation

Genes annotated directly: involved in, IEA (7):
CTH, EEFSEC, INMT, PSTK, SECISBP2, SEPSECS, TXNRD1
